phospholipid homeostasis
Candida parapsilosis CDC317, Gene Ontology annotations

Any process involved in the maintenance of an internal steady state of phospholipid within an organism or cell.

Identifier: GO:0055091
Parent terms: is a lipid homeostasis
Aspect: biological process
Evidence codes: IEA electronic annotation

Genes annotated directly (1):
- CPAR2_302800 (uncharacterized protein): acts upstream of or within, IEA
